USF1 (upstream transcription factor 1)
Homo sapiens, ChEA3 tissue library, colon

Content: genes co-expressed with the factor in samples of this tissue

Co-expressed genes (300):
CYTH1, STXBP2, SPSB3, IGFLR1, CCDC159, WASH3P, COPE, TRABD, BABAM1, SGSM3, SIRT7, IFI35, TMEM175, RBX1, DENND2D, BIN3, STX5, UBASH3A, MTG1, B3GAT3, TRAPPC14, CARD16, TBC1D10A, SH2D1A, PIN1,
STARD5, LYPLA2, CHMP6, COMMD7, BRK1, ZNF672, RABGGTA, CDPF1, C1orf162, NELFE, BORCS8-MEF2B, ELL, MAP1LC3A, JOSD2, CYTIP, AC241585.1, PHF11, FKBP2, PSMB8, STK16, RANBP3, RP11-196G11.1, MIF4GD, RNASEK, GALT,
ZBTB17, BLOC1S4, PEX16, C14orf119, PPP1R7, YIPF1, TMEM134, F8A3, C19orf53, DAD1, YIPF2, SLC29A3, BACC1, GMIP, UBXN11, RGS10, DOK1, CARD19, POLR2I, XXBAC-BPG246D15.9, DPM2, WDR83OS, ARAF, SLC75A1, ZNF706,
MSRB1, FASLG, NDUFA7, DHX16, AUP1, RETREG3, KXD1, HAUS7, PARP3, TCHP, DHRS4, CCL15-CCL14, ATP6V0D1, TRIP4, TP53I13, DTNBP1, OST4, RNF146, GOLGA7, MARCHF3, OTUB1, UBE2L5, ST6GALNAC4, GRB2, NDUFA3,
ZNF691, IL3RA, CARINH, DNAJC4, RP11-77K12.1, ABHD14B, SNAPC2, SH3BGRL3, REEP4, GNG5, TRPT1, RPP25L, PRSS3, GZMK, ATP5MJ, RNF5, MED16, ATP6AP1, GMPPA, DDX49, ABCC11, MAPK7, MAT2B, MRPL43, HCST,
CDK2AP2, PSMB9, TAGLN2, SGF29, DNAJC15, PTPN7, ATAT1, METTL26, RP11-20I23.3, SLC35A4, PSMD10, FARS2, BOLA3, TPP1, OXNAD1, TMSB4XP4, ABHD8, ZNF767P, NDUFB11, FERMT3, SUPT7L, IRF9, NDUFC2-KCTD14, PFN1, EAF2,
PPOX, ZNF232, CD74, ZFPL1, PEX14, EIF2B1, STAC3, ZNF226, GARIN5A, EMC4, PCTP, PLPP5, NRF1, TNFRSF13B, TMIGD2, ZNF606, TPST2, CCR10, MRPL34, NOL7, SQOR, MRFAP1L1, CAAP1, SLC61A1, GSS,
AD000671.6, SNURF, GTF3C5, LRRC24, MFSD8, PRMT2, MPV17, FAM110A, NPL, FSAF1, OSGIN1, MIEN1, NPRL2, IQSEC2, TAPBP, CDK9, TMEM143, FXYD5, SCML4, PPDPF, H2AJ, MCEE, TMEM187, STX8, C1orf210,
SUGP1, FLYWCH2, SIDT1, ETFRF1, DHRS4L2, TMEM230, DR1, KGD4, BID, SPIB, CTC-487M23.8, DNAJC17, VAMP5, COX6B1, PML, TRAV27, NECAP2, FOLR2, C14orf93, TICAM2, SPA17, BATF, PEX11B, NDUFB6, NDUFB10,
RNF25, PRR15L, AC011513.3, AIFM2, UBA7, ZFAND2B, ZNF687, COA4, AC104532.2, CCDC61, ADGRF3, RBIS, NDUFB4, RP11-561C5.4, TRAV2, BFAR, TMUB1, PIP4K2C, RP11-977G19.10, FBXO46, APBA3, RP11-371E8.4, AC245100.1, SF3B5, CMTM7,
COA3, DPM3, RP11-497H16.7, CXCL14, COG1, RNASE6, BBS1, ZNF775, SMDT1, EIF4EBP3, TREX1, CAPG, TNFRSF1A, CD52, MAGEH1, PLPP6, EMC3, VCPKMT, ATP5PF, COPS9, NPHP3-ACAD11, NAA38, COA5, TIPE2, GPANK1,
TSTD1, DMAC1, ZNF576, IFIH1, CAMTA1, TBC1D31, SPATA2L, LAMTOR1, INTS4, OGDH, TEPSIN, SLC31A2, CAPZB, NDUFS5, RP11-26J3.4, CENPM, DNAJB2, CH507-9B2.1, ADIPOR1, SNU13, RP5-874C20.8, TSLIG1, PLPBP, PLD4, GTF2E1
